VRK2 (VRK serine/threonine kinase 2)
Homo sapiens, PTMsigDB

Category: kinase substrate sites from in vitro kinase-to-phosphosite screens

Substrates and sites (5):
- H1-2 (H1.2 linker histone, cluster member): T4
- NACA (nascent polypeptide associated complex subunit alpha): S132
- PHF6 (PHD finger protein 6): T324
- VRK2 (VRK serine/threonine kinase 2): S278; S288; T279
- YBX3 (Y-box binding protein 3): T366
